Organism: Mus musculus
Source: Enrichr library Allen Brain Atlas
Set type: genes expressed above or below the brain average in a brain structure
Resource: http://www.brain-map.org/

Up-regulated or higher (301):
Wdr12 Zbtb7b Tubg2 Gnai2 Spcs2 Ripk1 Gprasp1 Rps23 Cd99l2 Slc32a1 Pcbp4 Pgr Gdpd2 Pak3 Trex1 Sigirr Ets2 ZNF483 Grin3a Erp29 Nenf Wnt16 Lmod3 Hnrnpd Pex7
Zbtb33 Cartpt Lin9 Cib2 Pafah1b2 Bex4 Cop1 Crim1 Ncam1 Fxyd6 Cnot10 Topors Hspa2 Eef2kmt Rps26 Glg1 Ankrd1 Med28 Calb2 Rxfp3 Trim66 Pnoc Wdr6 Efna5 Podxl2
Ssh1 Dcp1b Ecel1 Pgrmc1 ZNF780A Clu Tsn Zbtb5 Txndc2 Pdzrn4 Rtl3 LOC102288414 Otor SERPINA1 Hoxa10 Arl6 Ankrd9 Klhl21 Gabrg1 Aamp Pkd1 Colec11 Magel2 Coq8b KIAA0895
Wsb1 Gpr62 Trh Ceacam20 Or4k5 C15ORF26 Cyp17a1 Gpr101 KIAA0930 Ap4m1 Sla2 Cd200 Rtl5 Nsfl1c Gramd1a Rhbdd2 Pdgfra Rpl13a Ppm1m Tbc1d10c Tnfrsf13c Zmym5 Ssr1 Esr1 Rps21
Xrra1 Cdkn2c Donson Ndufa12 Nt5c1b Avp Arvcf Pla2g4f Slc12a1 Rcn1 Mbd6 Cadm1 Nasp Col2a1 Rundc3b Eno4 Gad1 Itgb6 Cct6b Lrrc45 Gabrq Ece2 C5ORF42 Gpx3 Pmch
Cdh23 N4bp1 Grb10 Mcm4 Faim2 Usp11 Pcdh18 Coq7 Snx31 C12ORF10 Whrn Col25a1 Cmas Esyt3 Txndc5 Crh Syce3 Mknk1 Myo1a Nags Ddx39b C1ORF198 Pcdhgc3 Nts Trim55
Tcerg1l Arid3a Baiap3 Hs6st2 Stat5b Cnpy4 Trp53bp1 Blcap Il36a Nmrk1 Nipal3 Nnat Rps15 Arhgap27 Tmem86a Galnt5 Otof Tfap2e Sgsm1 Cirbp Dock6 Il27ra Fbxo10 Mapkapk5 Gad2
Usp29 Tlr8 Ripk3 Cdk18 Ralb Gal Slc1a4 C4ORF33 Stx11 Ppp1r3a Trpm6 Prpf38b Hmgcll1 C22ORF23 Ssbp4 Galr1 Mttp Morn1 Fezf1 Nlrc5 Gemin5 Exosc5 Adamts18 FAM127C Ascl1
Brd1 ZNF726 C17ORF58 Hdac11 Lin28b Tex22 Kazn Itih3 Heatr1 Grik1 Mapt Grid1 Pnma8b KIAA1024L LOC728392 Dbr1 Armc2 Hap1 Syt6 Pds5b Tlx2 Cdk5rap3 Isyna1 Vat1 Creld1
Ndn Fbxo3 Zfr Rwdd2a Pik3ip1 Timp2 Ubl5 Arhgap36 Nrsn2 Tmem183a Cdk5rap1 Pcdh8 Pfdn5 Tox4 Igf2bp1 Stox1 Eef1b2 SLC22A24 OR2T8 Map6d1 Sytl4 Oprk1 Tmem215 Tac2 Peg10
Igfbpl1 Oxt Zcchc12 Gpr22 Zdbf2 Fbxl18 Pcsk1n Gpc3 Calcr Prf1 Mesd Exosc7 Sema4g Aldoc Otp Rab27b Atxn10 Tlr9 Greb1 Or51a7 Ldoc1 Ngb Gfra1 Hip1r Magohb
Epm2aip1 Esr2 Xpc Tro Erbb4 Pcdh11x Trpm5 Cadps2 Arl10 Itgb3 Gtf3c6 Npbwr1 Cpt1b Mettl1 Eid3 Ring1 Fstl5 Rgs10 Ar Gpr17 Exoc7 Txndc11 Fam53a Phf5a Pcdh17
Arx

Down-regulated or lower (300):
Pparg, Mrps2, Mdfic, Scn8a, Pacsin3, Mlxip, Mocos, Arl6ip6, Rab3ip, Golt1a, Rbl2, Mageb18, Tsen54, Slc4a5, Stk39, Tmem87a, OR11A1, Tmprss5, SLC35E2B, Rtp2, Mepe, Cdt1, Ptcd3, Zkscan3, Rbmx,
Rps6ka3, ZNF438, Evx2, Lamtor3, Tcf23, C3, Reep4, Mbd1, KIAA2018, Atp6v0a1, Dynlt5, Prkag1, Tmem139, Atp8b1, Bach2, Hmgcl, Ipo11, Man2a1, Fbxl15, Angptl4, Rpa2, Lmf1, Usp51, Dna2, Nox1,
Cops9, Tas1r2, Gtf2e1, Map3k13, Rigi, Marchf1, Dhps, ZNF180, Ube2g1, Vps13a, Manba, Otc, Rims4, Ca5a, C16ORF59, Nop10, Podn, Pfkfb2, Satl1, Lrguk, Mreg, Notum, Slc22a16, LOC102723903, Insr,
Mybphl, Gnal, Cwf19l2, Scrt2, C4ORF50, Gpx6, Ccdc13, Rab5c, Ehmt2, Gna13, Supt7l, Nfatc4, Pih1d1, Intu, Med20, Utp14a, Nuak2, Paip1, Traf1, Eno1, Edem3, Pabpc4l, Slc25a20, Prcp, Ccr9,
Avpr2, Kdm4c, A2ml1, Antxr1, Recql4, Pcdhgb1, Pacrg, Prrg4, Osr1, Nanog, Spata20, Rnaseh1, Nod2, Slc25a46, Bap1, Nup133, Tmem69, B3galt4, Ccno, Abcd2, Iqck, Cep43, Gtpbp3, Fbxo16, Prss38,
Wdr44, Gpr87, Mapk13, Rhoh, Lim2, Jag1, Gramd2a, Ubxn8, Rgs6, Clec4f, Pfkfb1, Tmem232, Tns4, Adgra2, KIAA1522, Nol10, P3h2, Rag2, Crybb2, Cdc42bpg, Mcts1, Lrrtm3, Tomm22, Notch2, Gfral,
Nfic, Haus3, Phpt1, Slc6a8, Napsa, Abcb8, Manea, Rwdd1, Trim37, Mip, Ube3b, Kif13b, F7, Fsd1l, Sstr3, Pcdha2, Lpar3, Lrriq3, Nploc4, Paqr3, Clic3, Ppargc1b, Ercc6l, Nup54, Agtpbp1,
Zc3h8, Suds3, C17ORF67, Rpa1, Itgb1bp1, ZNF317, Slc38a9, Fsip1, Myog, C12ORF29, Fmo4, Scrn3, Zfp608, Sclt1, Dnajc1, Ddx20, Parp10, Pou1f1, Socs4, LOC100652824, Sgsh, Nrn1l, Ssu72, Ythdf1, Notch1,
Acbd5, Hspbap1, Barx1, Yeats4, Slc25a37, Atg12, Serping1, Septin5, ZNF565, Telo2, Ppm1b, Ccdc126, Coq9, Cd2, Serpind1, Cps1, Clec5a, Pcdhb16, Mpped2, Tktl2, Gab3, Glt1d1, Bpifb4, Armc3, Btbd2,
Sun2, Cenpw, Pnpla5, C19ORF40, Spice1, Psd4, Serf2, Zfp326, Or4e2, Nlrp2, Scnn1b, Adat2, Ocstamp, Mcm2, Slurp1, Prdx4, Tubd1, Blzf1, Thg1l, Ikzf5, Adamtsl4, Ska1, Mob3a, Ube2d1, Gins4,
Zfand2b, Sucnr1, C18ORF54, Adora1, Pcdhga7, LOC101928761, Trim45, Alg1, Acox3, Npas3, Zfp128, Scel, Helq, Gzmk, Mtpap, Selenoi, Aoc2, Trim60, Il5ra, Taf1b, Actl6a, Pcdhgb7, Ppp4r3b, Adgrf2, Kcnn1,
Gnb5, Xpo4, Clpb, Atp2c1, Patj, Hacd4, Pipox, Zbbx, Shox2, Rab11a, Zcwpw1, Bzw2, Ccng2, Asgr1, KIAA0825, Zscan30, Rap1b, Usp44, Exoc3l, Polh, Pdcd6, Cybrd1, Eri1, ZNF175, Pde6a

Gene list: striohypothalamic nucleus
